Organism: Homo sapiens
Source: Human Protein Atlas

Genes (222):
ADAMTS10, ADARB1, ADRA1D, ADRA2C, AKT3, ANKRD29, ARHGEF10, ARHGEF17, ARHGEF25, ARHGEF26, ARL16, ARMC10, ARPC1A, ASAP3, ATXN2, B3GALT4, BCL7C, C1QTNF8, CACNA1H, CARD19, CCDC102A, CCDC107, CD81, CDC42BPA, CDC42BPB,
CDKN1C, CEBPD, CNR1, COL4A5, CRTAC1, CTIF, CTTN, CX3CL1, CYP4X1, DACT3, DAPK3, DBN1, DCHS2, DCP1B, DDAH2, DGKH, DIXDC1, DMWD, DPYSL3, DVL3, EFEMP2, ELMOD3, ENSG00000264668, ENSG00000268434, ERC1,
ERF, FAM110D, FAM20C, FGF2, FIGN, FKBP1A, FKBP1C, FRG1, GADD45A, GARNL3, GLIS2, GPR176, GPR21, H2BC21, HAUS7, HES4, HIF3A, HMG20B, HOXA4, HPSE2, HSF1, IBSP, ID3, IER5L, IFNGR2,
INF2, IRAG1, IRF2BPL, JUNB, KCNAB1, KCNK15, KCNQ4, KIF7, KLHL26, KLHL42, LAYN, LDOC1, LGALS1, LGI4, LHX6, LIMS4, LOC128031833, LOC128092246, LRFN3, LRRC8A, LTBP3, LTC4S, LYNX1-SLURP2, LZTR1, LZTS2,
MAFK, MAN2B2, MANBAL, MAPK11, MAPK7, MICA, MNT, MOB2, MPRIP, MPZ, MRAP2, MXRA8, NBDY, NDUFAF2, NHS, NHSL2, NKD1, NME4, NOTCH2NLB, NTAN1, NTRK3, NXPH3, OSBPL5, OSTM1, PAK1IP1,
PCDHB10, PCDHB14, PCDHB6, PCDHB7, PDE4C, PDLIM7, PEF1, PHLDA3, PIEZO1, PKN1, PLCD1, PLEKHA4, PLEKHG3, PLEKHO1, PLSCR3, PLXNB1, PMEPA1, PMP22, PODNL1, PPDPF, PPP1R12C, PPP1R14A, PRDM11, PRDM16, PRIMA1,
PRUNE2, PTP4A3, PTTG2, RABAC1, RAD50, RAD51D, RAMP1, RANBP3, RASA3, REEP1, RHBDF1, RIMKLB, RNF216, RNH1, RSRC1, RTL8A, RTL8B, SAE1, SAMD4B, SAP30, SBNO2, SCARA3, SCARF2, SELENOM, SERTAD4,
SH3PXD2A, SH3RF3, SMIM10, SMIM39, SMN2, SMURF1, SNAPC2, SORBS3, SOX13, SPARCL1, SPEG, SSH3, ST6GAL2, ST6GALNAC6, STX2, SYDE1, TACR1, TAMALIN, TBC1D20, TCEAL3, TJP1, TMEM14C, TMEM44, TMEM47, TNFSF12,
TNS2, TPBG, TPD52L2, TRIP6, TRMT61A, TSC22D1, TSPAN15, TUSC1, UBE2E2, VASN, VEGFB, VMA22, VPS45, VWA1, WFS1, WIZ, XPA, ZBTB4, ZFYVE21, ZNF436, ZNF462, ZYX

Gene class: Tissue expression cluster 74: Non-specific - Signal transduction
